Organism: Homo sapiens
Source: Gene Ontology annotations
Aspect: biological process
Evidence codes: IDA direct assay; IEA electronic annotation; IMP mutant phenotype; ISS sequence or structural similarity; NAS non-traceable author statement

Genes annotated directly (23):
- AKT1 (AKT serine/threonine kinase 1): involved in, IMP PMID:16280327
- BAG3 (BAG cochaperone 3): involved in, IMP PMID:26159920
- CDH1 (cadherin 1): involved in, IDA (regulates transport of HNF4A) PMID:16338932
- CHP2 (calcineurin like EF-hand protein 2): involved in, IDA PMID:18815128
- DMAP1 (DNA methyltransferase 1 associated protein 1): involved in, IDA PMID:15367675
- EP300 (EP300 lysine acetyltransferase): involved in, IDA PMID:24120661
- FLNA (filamin A): involved in, IMP (has input PBX1) PMID:15684392
- HCLS1 (hematopoietic cell-specific Lyn substrate 1): involved in, IMP (regulates transport of LEF1) PMID:23001182
- HDAC3 (histone deacetylase 3): involved in, IDA PMID:25190803
- JUP (junction plakoglobin): involved in, IDA PMID:10825188; IDA PMID:14661054
- MAVS (mitochondrial antiviral signaling protein): involved in, IDA PMID:18818105
- PIK3R1 (phosphoinositide-3-kinase regulatory subunit 1): involved in, IDA PMID:20348923; IEA
- PRKCD (protein kinase C delta): involved in, IMP (has input RPS3) PMID:19059439
- RAN (RAN, member RAS oncogene family): involved in, IMP (has input STX1B) PMID:18691641
- RBM22 (RNA binding motif protein 22): involved in, IDA PMID:21122810
- SMAD3 (SMAD family member 3): involved in, NAS (regulates transport of SMAD4) PMID:15799969
- TGFB1 (transforming growth factor beta 1): involved in, IDA (has input WWOX) PMID:19366691
- TPR (translocated promoter region, nuclear basket protein): involved in, IMP PMID:18794356
- TRIM28 (tripartite motif containing 28): involved in, IDA PMID:23665872
- UBR5 (ubiquitin protein ligase E3 component n-recognin 5): involved in, IMP (has input GSK3B) PMID:21118991
- XBP1 (X-box binding protein 1): involved in, IDA PMID:25190803
- ZC3H12A (zinc finger CCCH-type containing 12A): involved in, IDA PMID:24048733
- ZPR1 (ZPR1 zinc finger): involved in, IDA PMID:11283611; IEA

Genes annotated directly: involved in, ISS; IEA (7):
- ECT2 (epithelial cell transforming 2)
- EFCAB7 (EF-hand calcium binding domain 7)
- FAM170A (family with sequence similarity 170 member A)
- HYAL2 (hyaluronidase 2)
- IPO5 (importin 5)
- PIK3R2 (phosphoinositide-3-kinase regulatory subunit 2)
- ZIC1 (Zic family zinc finger 1)

Genes annotated directly: involved in, IEA (6):
PRKD1, HSP90AA1, LEP, TARDBP, CDK1, JAK2

GO term: positive regulation of protein import into nucleus
Any process that activates or increases the frequency, rate or extent of movement of proteins from the cytoplasm into the nucleus.
Identifier: GO:0042307
Synonyms: positive regulation of protein import into cell nucleus; positive regulation of protein transport from cytoplasm to nucleus; positive regulation of protein-nucleus import; up regulation of protein import into nucleus; up-regulation of protein import into nucleus; upregulation of protein import into nucleus
Parent terms: is a regulation of protein import into nucleus; is a positive regulation of nucleocytoplasmic transport; is a positive regulation of intracellular protein transport; is a positive regulation of protein localization to nucleus
Regulates: positively regulates protein import into nucleus
